Organism: Saccharomyces cerevisiae S288C
Source: Saccharomyces Genome Database phenotype annotations

Genes whose perturbation gives this phenotype (1):
- IXR1 (DNA-binding transcription repressor IXR1): null, classical genetics PMID:27734932

Phenotype: resistance to chemicals: increased (valproic acid)
Parent terms: is a resistance to chemicals: increased
